# glucose transporter type 1 deficiency syndrome

Organism: Rattus norvegicus
Source: Alliance of Genome Resources disease annotations
Evidence codes: IEA electronic annotation

A glucose metabolism disease characterized by deficient glucose transport over the blood-brain barrier and reduced glucose availability in the central nervous system that has material basis in mutation in the SLC2A1 gene on chromosome 1p34.2.

Associated genes (1):
- Slc2a1 (solute carrier family 2 member 1): implicated via orthology, IEA based on SLC2A1 (Hsa)

Identifier: DOID:0070560
Synonyms: Glucose transport defect, blood-brain barrier; glucose transporter protein syndrome; Glucose transporter type1 (GLUT-1) deficiency; GLUT1 deficiency syndrome; GLUT1DS; PROGRESSIVE EXTRAPYRAMIDAL MOVEMENT DISORDER
Parent terms: is a autosomal genetic disease; is a syndrome; is a glucose metabolism disease
Child terms with annotated genes: glucose transporter type 1 deficiency syndrome 1 (1); dystonia 9 (1); glucose transporter type 1 deficiency syndrome 2 (1)
